# nicotinamide nucleotide metabolic process

Organism: Gallus gallus
Source: Gene Ontology annotations
Aspect: biological process
Evidence codes: IEA electronic annotation

The chemical reactions and pathways involving nicotinamide nucleotides, any nucleotide that contains combined nicotinamide.

Genes annotated directly: involved in, IEA (4):
- APOA1BP (apolipoprotein A-I binding protein)
- GCK (glucokinase)
- NAXD (NAD(P)HX dehydratase)
- RBKS (ribokinase)

Further genes annotated to more specific terms (66):
ADPGK, AFMID, ALDH1L2, ALDOA, ALDOB, ALDOC, ASPDH, BPGM, ENO1, ENO2, ENO3, ENO4, GAPDH, GOT1, GOT2, GPD1L, GPD2, GPI, H6PD, HAAO, HK1, HK2, HK3, HKDC1, IDH1,
IDH2, IDO2, KMO, KYNU, MDH1B, MDH2, ME1, NADK, NADK2, NADSYN1, NAMPTP1, NAPRT, NMNAT1, NMNAT2, NMNAT3, NMRK2, NNT, NOCT, NUDT12, PFKFB2, PFKL, PFKM, PFKP, PGAM1, PGD,
PGK2, PGLS, PKLR, PNP, PRPS2, QPRT, RPEL1, RPIA, SARM1, SHPK, SLC25A12, SLC25A13, SLC25A22, TALDO1, TKT, TPI1

Identifier: GO:0046496
Synonyms: nicotinamide nucleotide metabolism
Parent terms: is a nucleotide metabolic process; is a pyridine-containing compound metabolic process
Child terms with annotated genes: glycolytic process (24); NADP+ metabolic process (21); nicotinamide nucleotide biosynthetic process (17); NAD+ metabolic process (29)
